CST3-related cerebral amyloid angiopathy
Homo sapiens, Alliance of Genome Resources disease annotations

A cerebral amyloid angiopathy that has material basis in an autosomal dominant mutation of the CST3 gene on chromosome 20p11.21.

Identifier: DOID:0070027
Synonyms: amyloidosis VI; Autosomal Dominant Cerebrovascular Amyloidosis; Cerebral Amyloid Angiopathy, Familial; Cerebral Amyloid Angiopathy, Genetic; cerebroarterial amyloidosis, Icelandic type; Dutch Type Hereditary Cerebral Amyloid Angiopathy
Parent terms: is a autosomal dominant disease; is a brain small vessel disease; is a Familial Amyloidosis; is a Metabolic Brain Diseases, Inborn; is a cerebral amyloid angiopathy
Child terms with annotated genes: ITM2B-related cerebral amyloid angiopathy 1 (1)
Evidence codes: IAGP association of genotype and phenotype

Associated genes (1):
- CST3 (cystatin C): implicated, IAGP

Further genes annotated to more specific terms (1):
- ITM2B (integral membrane protein 2B)
